# positive regulation of protein localization to cell surface

Organism: Mus musculus
Source: Gene Ontology annotations
Aspect: biological process
Evidence codes: IBA biological aspect of ancestor; IDA direct assay; IEA electronic annotation; IGI genetic interaction; IMP mutant phenotype; ISO sequence orthology

Any process that activates or increases the frequency, rate or extent of protein localization to the cell surface.

Genes annotated directly (17):
- Akt1 (Akt serine/threonine kinase 1): involved in, IMP PMID:9415393
- Tm2d3 (TM2 domain containing 3): involved in, ISO
- Lrig2 (leucine-rich repeats and immunoglobulin-like domains 2): acts upstream of or within, IMP (positively regulates protein localization to cell surface) PMID:26651291
- Tmem35a (transmembrane protein 35A): involved in, IMP PMID:32204458; IMP PMID:32783947; IBA; ISO; 1 more
- Abca7 (ATP-binding cassette, sub-family A member 7): involved in, IMP PMID:28091533
- Fcer1g (Fc receptor, IgE, high affinity I, gamma polypeptide): acts upstream of or within, IDA PMID:15184345; IMP PMID:15184345 | involved in, ISO
- Agap2 (ArfGAP with GTPase domain, ankyrin repeat and PH domain 2): involved in, ISO; IEA
- Erbb4 (erb-b2 receptor tyrosine kinase 4): acts upstream of or within, IGI with Nrg1 (occurs in sensory neuron) PMID:18458158
- Ephb2 (Eph receptor B2): involved in, ISO; IEA
- Tm9sf4 (transmembrane 9 superfamily member 4): involved in, ISO
- Cd247 (CD247 antigen): acts upstream of or within, IDA PMID:15184345
- Commd1 (COMM domain containing 1): acts upstream of or within, IMP (positively regulates protein localization to cell surface) PMID:26965651
- Hsp90ab1 (heat shock protein 90 alpha (cytosolic), class B member 1): involved in, IEA
- Washc1 (WASH complex subunit 1): acts upstream of or within, IDA (positively regulates protein localization to cell surface) PMID:26965651; IMP (positively regulates protein localization to cell surface) PMID:26965651
- Map1a (microtubule-associated protein 1 A): involved in, IMP (has input Grin2a; occurs in neuron; has target end location synaptic membrane; has input Grin2b; occurs in neuron) PMID:26609151
- Abca12 (ATP-binding cassette, sub-family A member 12): acts upstream of or within, IMP PMID:23931754
- Synj2bp (synaptojanin 2 binding protein): involved in, IDA (has input Acvr2a) PMID:16648306

Genes annotated directly: involved in, IEA; ISO (9):
Ric3, Tnf, Gpd1l, Stx4a, Stx3, Cachd1, Rangrf, Tyrobp, Snx33

Identifier: GO:2000010
Synonyms: positive regulation of protein localisation at cell surface; positive regulation of protein localization at cell surface
Parent terms: is a positive regulation of protein localization; is a regulation of protein localization to cell surface
Regulates: positively regulates protein localization to cell surface
